schistocytosis
Mus musculus (genes given as human orthologs), Harmonizome dataset MPO Gene-Phenotype Associations

The presence of an abnormal number of fragmented red blood cells (schistocytes) in the blood. (Human Phenotype Ontology, HP_0001981)

Link: http://www.informatics.jax.org/searches/Phat.cgi?id=MP:0000314
Set type: phenotype
Association: gene-phenotype associations from phenotyping studies of knockout mice
Measurement: association by various assays depending on phenotype

Genes (9):
- SPTA1 (spectrin alpha, erythrocytic 1)
- NCKAP1L (NCK associated protein 1 like)
- ANK1 (ankyrin 1)
- CD59 (CD59 molecule (CD59 blood group))
- SPTB (spectrin beta, erythrocytic)
- NFE2L2 (NFE2 like bZIP transcription factor 2)
- SLC20A1 (solute carrier family 20 member 1)
- PDGFRB (platelet derived growth factor receptor beta)
- PRDX2 (peroxiredoxin 2)
